Organism: Mus musculus
Source: Gene Ontology annotations
Aspect: biological process
Evidence codes: IDA direct assay

Genes annotated directly (1):
- Tnfsf4 (tumor necrosis factor (ligand) superfamily, member 4): involved in, IDA PMID:20659336

GO term: response to nitrogen dioxide
Any process that results in a change in state or activity of a cell or an organism (in terms of movement, secretion, enzyme production, gene expression, etc.) as a result of a nitrogen dioxide (NO2) stimulus.
Identifier: GO:0035713
Synonyms: response to NO2
Parent terms: is a response to nitrogen compound; is a response to oxygen-containing compound
Child terms with annotated genes: cellular response to nitrogen dioxide (1)
